Relations of Homo sapiens COMMD8 in MSigDB transcription factor motif sets, through Pathway Commons

COMMD8 has its expression controlled by ARNT; MYC.